Organism: Homo sapiens
Source: DisGeNET, all sources (part 1 of 2)
Class: Neoplastic Process

Score 0.1 to 0.3 (1409):
NAT1, NAT2, ABL1, ABO, ACACA, ACLY, ACP3, ACTB, ACTN4, ADA, ADAM10, ADAR, ADH1B, ADH1C, ADM, PARP1, ADRA1A, ADRA2B, AFP, AGER, JAG1, AGT, AGTR1, NR0B1, AHR,
AKT1, AKT2, ALB, ALCAM, ALDH1A1, ALDH2, ALDH1A3, AKR1B1, ALK, ALOX5, ALOX15, ALPI, ALPP, AMH, ANGPT2, ANPEP, ANXA1, ANXA2, ANXA5, ANXA6, APC, APEX1, XIAP, BIRC5, APOA1,
APOE, APP, APRT, KLK3, FAS, FASLG, AR, AREG, ARG1, ARR3, ARSA, STS, ASAH1, ATF3, ATF4, ATM, ATR, ATRX, AVP, AXL, BACH1, BARD1, BAX, CCND1, BCL2,
BCL2A1, BCL6, BCR, BDNF, BGN, CEACAM1, BLM, BMI1, BMP2, BMP4, BNIP3, BRCA1, BRAF, BRCA2, BRS3, BSG, KLF5, BTK, BUB1, BUB1B, TSPO, C1QBP, CA2, CA9, DDR1,
CALCA, CALR, CASP1, CASP3, CASP7, CASP8, CASP9, CASR, CAT, CAV1, RUNX2, RUNX1, RUNX3, CCK, CCNB1, CCND2, CCNE1, CD1D, CD19, MS4A1, CD28, TNFRSF8, CD34, CD36, CD38,
ENTPD1, CD40, CD40LG, CD44, CD47, CD63, CD74, CD151, CDA, CDK1, CDC20, CDC25C, CDC42, CDH1, CDH13, CDK2, CDK4, CDK5, CDK6, CDK7, CDK8, CDK9, CDKN1A, CDKN1B, CDKN1C,
CDKN2A, CDKN2B, CDKN3, CDO1, CDX2, CEACAM5, CEBPB, CFTR, CEACAM3, CEACAM7, CHEK1, CHI3L1, CHKA, CHUK, CISH, CKS1B, CLU, CMA1, CCR5, CCR7, ABCC2, COL2A1, COL11A2, COMT, KLF6,
MAP3K8, COX8A, CLDN4, CLDN7, CPOX, CREB1, CREBBP, CRK, CRP, CRYZ, MAPK14, CSF1, CSF1R, CSF2, CSF3, VCAN, CST3, CTAG1B, CCN2, CTLA4, CTNNB1, CTNND1, CTSB, CTSD, CTSL,
CUX1, CXADR, CYLD, CYP1A1, CYP1A2, CYP1B1, CYP2A6, CYP2B6, CYP2C9, CYP2D6, CYP2E1, CYP3A4, CYP3A5, CYP17A1, CYP19A1, CYP24A1, CYP27B1, DAP, DAPK1, DCC, DCN, ACE, GADD45A, DDIT3, DDX3X,
DDX5, DECR1, TIMM8A, DHFR, NQO1, DKC1, DMBT1, SARDH, DNMT1, DNMT3A, DNMT3B, DPP4, DPYD, DUSP1, DUSP2, E2F1, TYMP, EDN1, EDNRA, EGF, EGFR, EGR1, EPHA2, EIF4A2, EIF4E,
EIF4EBP1, EIF4G1, EIF4G2, EIF5A, ELAVL2, CTTN, ENG, ENO1, EP300, EPAS1, EPHA1, EPHA3, EPHB2, EPHB4, EPHX1, EPO, EPOR, ERBB2, ERBB3, ERBB4, ERCC1, ERCC2, ERCC4, ERCC5, ERG,
ERN1, ESR1, ESR2, ESRRB, ETS1, ETV1, ETV6, EWSR1, EZH2, F2, F2R, F2RL1, F3, F5, F9, FABP5, FANCD2, PTK2B, FAP, FASN, FCGR3A, FCGR3B, FEN1, FGF1, FGF2,
FGF7, FGFR1, FGFR3, FGFR2, FGFR4, FH, FHIT, FKBP4, FOXC1, FOXC2, FOXM1, FOXO1, FOXO3, FLI1, FLT1, FLT3, FLT4, FN1, FOLH1, FOLR1, FOLR2, FOS, FOSB, FRA16D, MTOR,
NR5A2, GAST, FUT4, G6PD, XRCC6, GABPA, GAPDH, GAS6, GATA2, GATA3, GATA6, GDNF, GEM, GFAP, GH1, GHR, GHRH, GJA1, GPC3, GLB1, GLI1, GLI2, GLO1, GLS, GNRH1,
SFN, GPI, CXCR3, GPER1, GPR42, GPX1, GPX4, GRN, NR3C1, CXCL1, GRP, GSK3B, GSN, GSTM1, GSTM2, GSTM3, GSTP1, GSTT1, MSH6, GTF2H1, GUCY2C, GZMB, H2AX, HDAC1, HDGF,
HFE, HGF, NRG1, HIC1, HIF1A, HK1, HK2, HLA-A, HLA-C, HLA-DOA, HLA-DRB1, HLA-G, HMGB1, HMGA1, HMMR, HMOX1, NR4A1, FOXA1, FOXA2, HNF4A, HNRNPA1, HNRNPK, HP, HPGD, HPRT1,
HRAS, AGFG1, PRMT1, HSF1, HSPA1A, HSPA1B, HSPA4, HSPA5, HSPA9, HSPB1, HSPB2, HSP90AA1, HSPD1, HTC2, TNC, IAPP, ICAM1, ID1, IDH1, IDH2, IFI27, IFNA1, IFNA13, IFNB1, IFNG,
IGF1, IGF1R, IGF2, IGF2R, IGFBP2, IGFBP3, IGFBP7, CCN1, IGH, IKBKB, IL1A, IL1B, IL1RN, IL2, IL2RA, IL4, IL6, IL7, CXCL8, CXCR2, IL10, IL11, IL13, IL15, IL16,
TNFRSF9, IL17A, IL18, ILK, IDO1, CXCL10, INSR, IRS1, ISG20, ITGA5, ITGAV, ITGB1, ITGB3, JAK1, JAK2, JUN, JUNB, JUND, CD82, KCNH1, KDR, KISS1, KIT, KPNA2, KRAS,
KRT19, L1CAM, LAG3, RPSA, STMN1, LASP1, LCN2, LDHA, LEP, LEPR, LGALS1, LGALS3, LGALS3BP, LGALS7, LGALS9, LIF, LIG4, LMNA, LOX, LOXL2, LPA, LRP1, LRP6, TACSTD2, EPCAM,
MAD2L1, SMAD2, SMAD3, SMAD4, SMAD7, MBL2, MC1R, MCAM, MCL1, MDK, MDM2, MDM4, MECP2, MEN1, MET, MFAP1, KITLG, MGMT, CD99, MITF, MKI67, MLH1, KMT2A, MMP1, MMP2,
MMP3, MMP7, MMP8, MMP9, MMP11, MMP13, MMP14, MPO, MPZ, MRC1, MRE11, ABCC1, MSH2, MSH3, MSI1, MSMB, MST1, MST1R, MTAP, MT-CO1, MT-CO2, NUDT1, MTHFR, MTTP, MUC1,
MUC2, MUC4, MUC5AC, MUTYH, MXI1, MYB, MYC, MYCN, MYD88, NBN, NCAM1, NUCLEOLIN, NEK2, NEUROD1, NF1, NF2, NFE2L2, NFKB1, NGF, NGFR, NHS, GNE, NME1, NNMT, NOS2,
NOS3, NOTCH1, NPY, NOTCH2, NOTCH3, NPM1, NRAS, YBX1, NT5E, NTRK1, ROR1, NTS, ODC1, OGG1, TNFRSF11B, OSM, P2RX5, P2RX7, PEBP1, PAEP, PRDX1, SERPINE1, SERPINB2, PAK1, PRKN,
PAWR, PAX3, PAX5, PCNA, PDCD1, PDGFRA, PDGFRB, PDK1, PDPK1, PECAM1, SERPINF1, PFKFB3, PFKFB4, PGAM1, PGF, PGR, ABCB1, PHB1, SERPINA1, PIK3CA, PIK3CB, PIM1, PIK3CD, PIK3CG, PIK3R1,
PIN1, PITX2, PKM, PLAG1, PLAU, PLG, PLK1, PMAIP1, PML, PMP22, PMS2, POLD1, POLE, PON1, POU5F1, PPARA, PPARD, PPARG, PPIA, PTPA, PRKAA1, PRKAA2, PRKAB1, PRKAR1A, PRKCA,
PRKCB, PRKD1, PRKDC, MAPK1, MAPK3, MAPK7, MAPK8, MAP2K1, MAP2K7, EIF2AK2, PRL, PROS1, PROX1, KLK6, HTRA1, PSG2, PSMD2, PSMD9, PSMD10, PTBP1, TAS2R38, PTCH1, PTEN, PTH, PTGS1,
PTGS2, PTHLH, PTK2, PTK6, PTK7, PTN, PTPN1, PTPN11, PTPRC, PTX3, PVR, PVT1, PXN, RAC1, RAD51, RAD51C, MOK, RAD52, RAF1, RARA, RARB, RARRES2, PLAAT4, RASA1, RASGRF1,
RB1, OPN1LW, RECQL, REG1A, RELA, REN, REST, RET, RNASE3, RNASEL, BRD2, ROCK1, ROS1, RPE65, RPL17, RPS6KA3, RPS6KB1, RPS27, RRM2, S100A1, S100A4, S100A8, S100A9, S100B, SATB1,
SCD, CCL2, CCL5, CCL18, CCL20, CCL21, SDC1, SDCBP, CXCL12, SDHB, SDHD, SELE, SELP, MAP2K4, SET, SFRP1, SFRP4, SRSF1, SHMT2, ST6GAL1, SIX1, SKP2, SLC1A5, SLC2A1, SLC5A5,
SLC9A1, SLC16A1, SLC22A3, SNAI2, SMARCA1, SMARCA2, HLTF, SMARCA4, SMARCB1, SNAI1, SNCA, SNCG, FSCN1, SOAT1, SOD1, SOD2, SOS1, SOX2, SOX4, SOX9, SP1, SPARC, SPG7, SPINT1, SPP1,
SRC, SRY, SST, SSTR4, SSX2, ST14, STAT1, STAT3, STAT5A, STAT5B, STC1, SULT1E1, STIM1, AURKA, STK11, SULT1A1, SYT1, TAC1, ADAM17, TACR1, TAGLN, MAP3K7, TAT, TBX1, TAFAZZIN,
TCF4, TBX3, HNF1B, TCF7L2, ZEB1, TRBV20OR9-2, TDO2, PRDX2, TEK, TERF2, TERT, TFAM, TFAP2A, TFE3, TFF1, TFF3, TFPI, TFRC, TG, TGFA, TGFB1, TGFBI, TGFBR1, TGFBR2, TGM2,
THBD, THBS1, THY1, TIMP1, TIMP2, TIMP3, NKX2-1, TKT, TLR2, TLR3, TLR4, TMPRSS2, TNF, TNFRSF1B, TOP1, TOP2A, TP53, TP53BP1, TP73, TPM3, TPMT, TPT1, NR2C2, HSP90B1, TRAF6,
HSP90B2P, TRPM2, TSC1, TSC2, TSHR, TTK, TWIST1, TNFRSF4, TXN, TXNRD1, TYMS, UCHL1, UCP2, UGCG, UGT1A, NR1H2, KDM6A, UVRAG, VCP, VDAC1, VDR, VEGFA, VEGFC, VHL, EZR,
VIM, VIP, TRPV1, VWF, WEE1, WNT1, WNT2, WNT5A, WRN, WT1, XBP1, XIST, XPC, XPO1, XRCC1, XRCC3, YY1, YWHAZ, ZFP36, ZFX, PAX8, CXCR4, USP7, DEK, TFEB,
AIMP2, TFPI2, PSCA, CCDC6, ADAM12, FOSL1, KMT2D, HMGA2, SLC7A5, MIA, MLRL, NCOA3, TAM, TKTL1, ARID1A, AXIN2, BAP1, CDC7, FZD4, FZD7, H4C4, SPOP, NR0B2, RECK, PPM1D,
LGR5, BHLHE40, TNFSF11, TP63, AKR1C3, NCOA1, NUMB, SOCS1, TNKS, EIF3A, BECN1, PEA15, MBTPS1, RIPK1, TNFSF10, TNFSF9, ADAM9, TNFRSF6B, TNFRSF11A, TNFRSF10B, TNFRSF10A, IL18R1, IQGAP1, NRP2, NRP1,
CFLAR, CCN4, HDAC3, PROM1, KAT2B, NR1I2, PER2, ARHGEF7, SPHK1, SQSTM1, BCL10, MBD2, HSPB3, F2RL3, SOCS3, GPRC5A, PRC1, CLDN1, MTA1, LATS1, SLC16A4, SLC16A3, EXO1, EBAG9, LPAR2,
ARHGEF2, DCLK1, AURKB, PTTG1, IL32, MSC, PDLIM7, PIWIL1, GPR55, KLF4, CD163, PPIG, LONP1, KL, ADIPOQ, COX5A, RECQL4, GRAP2, NTN1, ABCG2, GDF15, TBPL1, NPEPPS, BAG3, PTGES,
CXCL14, CLOCK, APOBEC3B, KLK4, ISG15, SART3, HDAC9, KMT2B, PCLAF, MTSS1, KEAP1, SPATA2, MELK, ZEB2, GAB2, MVP, FGF19, NR1I3, SCO2, HDAC6, CHAF1A, ABCB6, RAD50, LRPPRC, TRAP1,
NAMPT, EBI3, TRIM13, MSLN, LILRB2, PAK4, AKR1A1, DLC1, NDRG1, RACK1, YAP1, PRMT5, CFDP1, CIB1, KAT5, ATG7, ZNRD2, AGR2, MRPL28, AHSA1, TXNIP, PDPN, POSTN, IGF2BP3, KHDRBS1,
CXCR6, CTCF, DCTN6, PLK4, NES, KDM5B, SEPTIN9, PPP1R13L, HPSE, LILRB1, SMR3B, PPARGC1A, GADD45G, SUB1, RALBP1, STIP1, CKAP4, COPS5, IL24, UBE2C, PTP4A3, PSIP1, RASSF1, WIF1, CHEK2,
KLF8, MGLL, CRIPTOP6, ZHX2, KLRK1, MMRN1, SIRT2, DKK1, NT5C2, KDM1A, KDM6B, TBC1D9, SATB2, USP22, DICER1, SIRT3, SIRT1, SF3B1, ANGPTL2, BRD4, CBX7, SRRM2, LPAR3, SMUG1, AMACR,
NUP62, SNHG1, TRIM29, SLC7A11, CADM1, TNFAIP8, PRDX5, RNF19A, WWTR1, SAMHD1, LRIG1, POLDIP2, NOC2L, PHGDH, GNL3, ACAD8, LAT, BBC3, DKK3, AGO2, IL37, PDCD4, RBMS3, HPGDS, TMEM97,
MCAT, SGSM3, EML4, REM1, MCTS1, NOB1, HIPK2, ATAD2, SETD2, NXT1, PYCARD, TBK1, CD274, UHRF1, EEF2K, RMC1, PSAT1, RRM2B, NOX4, DELEC1, IL22, GEMIN4, PCA3, ASAP1, F11R,
TRAT1, FOXP3, TMED7, RMDN1, ANGPTL4, ING4, LINC00328, DCTN4, LEF1, HSPA14, PLCE1, TLR7, TNFRSF12A, ZBTB7A, DCDC2, SIRT7, SIRT6, IL23A, GDE1, TRIM33, WWOX, CDK12, IL17D, TLR9, KRT20,
DLL4, UGT1A7, UGT1A1, XAF1, TET2, RNF43, PINX1, TUG1, ANO1, CEP55, RMDN3, IMP3, ZNF654, FBXW7, LAPTM4B, IMPACT, MEG3, NLRP2, CHFR, KDM3A, PAG1, HDAC8, MYDGF, DIABLO, TMPRSS4,
RETN, SLC2A4RG, PNO1, CHPT1, SLC12A9, ACKR3, AKR1B10, PDXP, PCBP4, RAB25, CD248, SALL4, DANCR, AICDA, NDRG2, MIB1, MRTFA, CIP2A, ANKRD36B, TRIB3, HAMP, KMT2C, IL21, LGR6, GAS5,
GOLPH3, GORASP1, SMYD3, CDCP1, PINK1, MARCKSL1, WNK1, GGCT, TRPM8, FTO, FSD1, CDC73, MUL1, MCPH1, VTCN1, LIN28A, PALB2, NANOG, DHDDS, WLS, ASRGL1, TET1, PPP1R2C, PDCD1LG2, CD276,
COL18A1, CLPTM1L, ARHGAP24, SESN2, FSD1L, MAGT1, TCHP, MAK16, AFAP1-AS1, HAVCR2, ORAI1, IL33, SLFN11, MTDH, DNER, MUC16, PRRT2, CYTOR, IL17F, AZIN2, NLRP3, CYGB, CGAS, ANIB1, MRGPRX3,
MRGPRX4, LRRK2, SLCO6A1, GPR151, CTCFL, PIWIL4, PDIK1L, CBLL2, OXER1, DDX53, APOBEC3A, ZEB1-AS1, GPRC6A, CTAG1A, IL27, CASC2, NUTM1, MRGPRX1, COPD, NEAT1, GADL1, STING1, MACC1, PWAR4, TICAM2,
GSTK1, MALAT1, LIN28B, LINC01194, MIR100, MIR106A, MIR106B, MIR107, MIR10A, MIR10B, MIR122, MIR125A, MIR126, MIR132, MIR136, MIR137, MIR139, MIR141, MIR142, MIR143, MIR144, MIR145, MIR146A, MIR148A, MIR149,
MIR150, MIR155, MIR15A, MIR17, MIR18A, MIR182, MIR183, MIR191, MIR193A, MIR195, MIR19A, MIR20A, MIR200A, MIR200B, MIR200C, MIR203A, MIR204, MIR205, MIR206, MIR21, MIR210, MIR214, MIR217, MIR22, MIR221,
MIR222, MIR223, MIR224, MIR23A, MIR25, MIR26B, MIR27A, MIR29A, MIR296, MIR29B1, MIR29B2, MIR301A, MIR30A, MIR30C2, MIR31, MIR320A, MIR34A, MIR34B, MIR93, MIR99A, MIR17HG, VN1R17P, ZFAS1, GPR166P, MIR135B,
MIR335, MIR373, MIR375, MIR424, MIR429, MIR451A, MIR494, MIR497, MIR499A, MIR455, POU5F1P3, CRNDE, POU5F1P4, UCA1, CXADRP1, LGALS7B, POTEF, CCR2, CDKN2B-AS1, HOTAIR, CD24, TMED7-TICAM2, LINC01672, CCAT1, MICA,
RPL17-C18orf32, KLRC4-KLRK1, COMMD3-BMI1, CASC9, MTCO2P12, LOC110806263, H3P9, H3P23, H3P10

Score below 0.1, mostly text-mined (6809):
ANG, AQP5, ARHGDIB, ASS1, BAG1, CALM1, CASP10, CD80, CEBPD, CTSS, CX3CR1, DGKA, DHODH, ATN1, E2F3, E2F4, EDNRB, EIF4A1, ELK3, ETV4, F10, FAT1, FKBP5, FLNA, FLOT2,
FSHR, FUS, GCG, GHSR, HOXA9, HOXD13, HES1, HSPG2, IL4R, IL6ST, IL9, IL13RA2, ING1, ITGB4, JAK3, KLK1, LAMC2, LCK, LMO2, MAGEA1, MAGEA3, MCM2, CD46, MME, MSR1,
MT1E, MTR, CEACAM6, NEDD4, NEDD9, NEU1, NOS1, NPC1, NTSR1, OPRM1, P4HB, PAM, PLA2G1B, PLAT, PODXL, RAP1A, RMRP, RRAS, CXCL5, SGK1, SHH, SMPD1, TEAD1, TERC, TFF2,
TIAM1, TNFRSF1A, UBE3A, XRCC5, TUSC3, RASSF7, H4C9, H4C1, H4C6, H4C12, H4C11, H4C3, H4C8, H4C2, H4C5, H4C13, H4C14, DYNLL1, ABCC3, TNFSF13, APLN, NHERF1, GSTO1, BCAR1, AKAP12,
AKT3, KIF20A, TRIM28, SEMA3A, NDC80, TACC3, MERTK, CCT4, IGF2BP1, WASF3, SPIN1, WDR5, FSTL1, KDM4B, CIC, SULF1, SH3BP4, POT1, LATS2, SF3B6, PIWIL2, PRMT6, SYBU, ACSS2, CXCL16,
NOD2, SOX17, SMURF2, MRPL41, DOCK8, FOXQ1, H4C16, PRIMA1, IL23R, SIK1, RMDN2, TIGIT, THSD7A, HNF1A-AS1, LYPD5, CASC15, MIR211, MIR212, MIR30C1, MIR133B, MIR449A, H4C15, MIR452, MIR495, MIR486-1,
CASC11, HOTTIP, CDR1-AS, ACR, ADRB2, ANXA7, BIRC2, BIRC3, BAAT, CALB2, CALCR, CALM2, CALM3, CAMP, CCND3, CD8A, CD14, CD27, CD68, CHGA, CRMP1, CYP2C19, DAXX, DNASE1, DSG3,
ELAVL1, ELF3, EREG, ESRRA, MECOM, EFEMP1, MLANA, GNA12, GPC1, GPT, GPX3, GRB2, GRPR, HMGCR, HNRNPC, HOXB9, RBPJ, CXCR1, IL12A, ITGA6, IRF4, ITGAM, KIR3DL1, KIF22, KRT8,
MARCKS, MAL, MCM7, MYBL2, NEDD8, NME2, PAX2, PBX1, PEG3, PIK3R2, PRRX1, KLK10, RAB5A, RBM3, RENBP, RHO, RRM1, S100A6, S100A10, CX3CL1, SRSF3, PMEL, SPINK1, SRF, TRIM21,
TAP1, NR2F2, THBS2, TMSB4X, TSG101, TTF1, TYRO3, UNG, USP1, VAV1, XRCC2, PRDM2, MAD1L1, CUL4A, PARG, TNFRSF18, DLK1, BANF1, MBD4, SPAG9, CBFA2T2, SLIT2, TP53I3, NR1H4, HNRNPDL,
SRA1, BCL2L11, DNM1L, PTPRU, TSPAN1, RBM5, CDK2AP2, NET1, IKZF1, GPNMB, CLEC10A, HOXB13, CARM1, CIB2, PDLIM5, IGF2BP2, SPINT2, CD226, POLD3, STAG2, PLAC1, MTHFD2, MALT1, IMMT, RPP14,
HPS5, PHB2, EPB41L3, JMJD6, PPP1R13B, MORC3, SEC14L2, PADI4, KLK5, BRMS1, PRPF31, B3GAT1, RABGEF1, SLCO1B3, LAMTOR2, FLVCR1, RGCC, ASCC1, ADIPOR1, GOLM1, RTEL1, TREM1, SOX18, TERF2IP, EGLN1,
ESRP1, TDP1, PBK, MUC13, SPHK2, SMYD2, PNPLA2, CEMIP, SEMA6A, PRDM14, IFIH1, P2RY12, SLC52A2, TIPE2, SHCBP1, VASH2, HM13, REG4, KAT8, TSLP, WNT3A, TMEM132D, MSI2, CKS1BP7, SIRPA,
PWAR1, PLB1, ALKBH3, ABCB5, NANOGP8, LIAT1, MIR130A, MIR140, MIR152, MIR15B, MIR192, MIR33A, MIR148B, MIR410, MIR491, MIR608, MIR663A, MIR708, MIR1246, TMX2-CTNND1, H3P8, H3P40, ABCA1, ACTG1, BIN1,
ANGPT1, APOB, ARAF, B2M, BAD, BCL9, BID, VPS51, CA12, CAD, KRIT1, CD86, CD59, CDC6, CDKN2C, CDKN2D, CDX1, CEBPA, CENPA, CFL1, CHD4, CHRNA4, CHRNA5, CLDN3, ATF2,
CSE1L, CD55, DDT, DMD, DRD2, HBEGF, EEF1A1, ELANE, ERCC6, ETS2, FANCA, FANCC, FPR2, FUT1, GFER, PDIA3, GTF2H4, H2AZ1, HAS2, HOXA11, IDUA, IGFBP4, ING2, IRF1, KIF2A,
KRT18, LDHB, LTA, LUM, MXD1, MAOA, MEFV, MMUT, MYCL, NELL1, PAH, PER1, PFN1, SLC25A3, SERPINB5, PLD1, PLOD2, POMC, PPP1R1A, PRLR, PRNP, LGMN, KLK7, PSEN1, PSMB9,
RAD51D, RAP1GDS1, RBP1, RIT1, RNASE1, SNORD15A, ROBO1, RORC, RPS6KA1, S100A11, CCL4, SHBG, SHMT1, SLC5A2, SLC6A8, SLPI, SORD, SPN, SRPK1, SSRP1, SSTR2, SS18, STAT6, TAL1, TBX5,
HNF1A, TCF3, TERF1, TK1, TPD52, TPO, TRAF2, TYR, TYRP1, VCAM1, VTN, WNT11, ZNF217, BTG2, SCLC1, ULK1, DYRK2, CUL4B, KHSRP, TNFSF14, TRIM24, ALKBH1, PER3, TIMELESS, CLDN6,
TMSB10, AIM2, ATG5, TRAF4, IKBKE, NUAK1, PDCD6, HUWE1, SIGMAR1, TUBB3, NOD1, RAPGEF3, FST, SEMA4D, SEMA3C, PROCR, CXCL13, BRD8, KCNQ1OT1, TOPBP1, TUSC2, ATG4B, RIGI, SLC39A6, LRIT1,
MYOF, GREM1, HAVCR1, TRIB2, DROSHA, OBP2A, GMNN, UBR5, TRPV2, PTOV1, FXYD5, BANP, WRAP53, PBRM1, QRSL1, TRPV6, SLC39A4, DEPDC1, EIF5A2, S100A14, GATAD2B, MARK4, SUGP1, CCAR2, NGB,
TRPV4, ROBO3, COP1, MPPE1, BIRC7, CAMKMT, GRHL2, FER1L4, MAGED4B, RASSF5, BCL2L12, BRIP1, MYCBPAP, USP44, NLRC5, ANTXR1, SNORD35B, SNORD14B, SNORD14C, SNORD14D, SNORD14E, STARD13, EGLN3, CTHRC1, RBM45,
CACUL1, BTLA, DAB2IP, MED19, HEPACAM, MIR130B, MIR185, MIR186, MIR188, MIR19B1, MIR215, MIR23B, MIR302A, MIR34C, MIR338, MIR340, MIR196B, MIR377, MIR425, MIR409, MIR503, MAGED4, VTRNA2-1, MIR744, MIR1247,
OCLN, PCAT1, SIK1B, A2M, ACAT1, AGRP, APAF1, AQP1, ARF6, RHOA, ATP7A, BCL2L1, OPN1SW, BCYRN1, BGLAP, BST2, BTF3P11, CBR1, CCKBR, CDH17, CGA, CCR6, CRY2, CRYAB, CRYGD,
CSPG4, CSTA, CTBP2, DAB2, DAG1, DEFB1, GSDME, DLD, DOCK1, DPT, RCAN1, DUSP6, DYRK1A, ECM1, ECT2, LPAR1, ELF4, ENO2, EPHB1, FDXR, FGF4, FGF13, FHL2, VEGFD, FOXF1,
FXN, GC, GCLC, GLUL, GRB7, HDAC2, HMGB2, TLX1, HOXB7, ID4, IGFBP1, IGFBP5, INPPL1, EIF3E, IRF3, EIF6, KCNH2, KNG1, LDLR, LGALS4, LMNB1, LPL, LYN, RAB8A, MFGE8,
FOXO4, NR3C2, MMP17, MNAT1, MSN, NFATC1, NFIB, NFKBIA, NTRK2, NTRK3, NR4A2, OLR1, PA2G4, REG3A, PAX1, PC, PFKM, ABCB4, PITX1, PLA2G2A, PLEC, SEPTIN4, POLB, PRKCZ, RAD21,
RARRES1, KDM5A, RBBP8, TRIM27, RNF2, RNH1, S100A7, TSPAN31, SFPQ, SFRP2, STIL, SIM2, SLC2A5, SLC6A2, SLC6A4, SLC19A1, SPOCK1, SYK, TBX2, CRIPTO3, TF, TLR1, UBE2I, UBE2N, UQCRFS1,
NSD2, XRCC4, PCGF2, SEMA3B, FGF23, USP9X, FZD1, SPARCL1, OGT, PIAS1, DENR, STC2, PDE5A, IRS2, EIF3H, TNFRSF25, TNFRSF14, FADD, INPP4B, WASF1, CLDN2, DIRAS3, USP14, RGN, NEURL1,
XPR1, MAPKAPK2, PRDX6, RGS6, HDAC4, MFN2, DLEC1, PARP2, TNK2, PSME3, FLOT1, PSMD14, STUB1, TUBA1B, CAP1, NCOA2, GLRX3, HEXIM1, TNFSF13B, USP39, MAP3K2, PLK2, NEU3, ALDH1L1, PGRMC1,
SDS, RIPK3, WWP1, DNAJB4, CDC37, COPE, PDAP1, CBX3, TPX2, SMG1, PEG10, CDK19, PHF8, ARC, WWC1, ICMT, CBX5, PATZ1, SPDEF, CHD5, INTS6, STEAP1, SENP1, ERO1A, ERVW-1,
KCNIP3, STOML2, GAL, EGFL7, KCNK9, MAGEC2, TDP2, LSR, DUOX1, NANS, RETREG1, DDIT4, PAF1, FBLIM1, PPP1R12C, TRPM7, SYTL2, BCOR, NSD3, CYP2W1, SAGE1, SMPD3, RBM38, SULF2, TEX11,
DHX33, TIGAR, GOPC, PCDH10, USP28, FANCM, CLSPN, VSIR, NSD1, BCL11B, STK33, PEAK1, NAA25, ZC3H12A, SETD7, MAP1LC3B, NUAK2, SOX7, KISS1R, FOXD2-AS1, MTG1, BATF2, LRG1, CMPK2, PPARGC1B,
ROMO1, APCDD1, MPEG1, MARCHF8, TINCR, BTBD8, NCR3LG1, KMT5A, MIRLET7B, MIR216A, MIR30B, MIR30D, MIR96, MIR326, MIR342, MIR381, MIR383, MIR423, MIR4435-2HG, MIR500A, MIR483, SNHG6, PRB2, NME1-NME2, SNHG20,
MIR590, MIR630, MIR874, LINC00673, SPRY4-IT1, CCAT2, GHET1, CCEPR, ACP1, ACVR1, ADAM8, PLIN2, ALOX12, SLC25A5, AQP3, BMAL1, ASCL1, ATOH1, AZGP1, BCHE, BCL3, PRDM1, BMP7, FOXL2, CCNA2,
ENTPD5, CD70, CDH2, CDH11, CGB3, TPP1, CCR4, CNGB1, COL1A1, COL1A2, CPE, CPT1A, CRH, CSH1, CSH2, CSHL1, CSNK1E, CTSK, DACH1, DAPK3, BRINP1, DCX, DDB2, DHCR24, DPYSL3,
DSPP, DUSP5, S1PR1, EEF1B2P2, EIF1AX, EPHA4, EPS8, FBL, ETFA, ETV5, FABP4, BPTF, FBN1, FDPS, FOXE1, FLNB, NR5A1, G6PC1, LRRC32, GATA4, GBA1, GGT1, GNA11, GNAQ, GNAS,
GRK5, GSPT1, GSTA1, GYPA, HAS1, HELLS, HLA-B, HNRNPU, HOXA@, HOXA5, HOXA10, HSD17B1, HSPA2, IGSF1, IL2RB, IL12B, IL15RA, INPP5D, PDX1, ITGA2, ITGB2, KCNK3, KCNQ1, KLRC1, LETM1,
LIFR, MAT2A, MAX, MB, ME1, MEIS1, MICB, MIF, MMP10, MMP12, MMP15, MOS, CD200, MSX1, MT1A, MTHFD1, MTRR, NOP2, NPAS2, NRF1, ROR2, DDR2, OCA2, PCSK6, CNTN3,
PAX6, PCBP1, PCYT1A, ENPP1, PF4, PIP, PLA2G4A, PLCB2, PLD2, POU2F1, PPA1, PRKCD, MAPK9, PTPN6, PTPN13, PTPRJ, NECTIN1, NECTIN2, RBBP6, RBL2, RBP4, REL, RFX1, RORA, RPS6,
RPS6KA2, SAA1, SALL2, SERPINB3, SERPINB4, SRL, XCL1, SDHC, SELPLG, SIAH2, SKP1, SLC2A3, SLC3A2, SLC22A1, SMN1, SMN2, SON, SPTBN1, SRI, SREBF1, SSX1, ST13, TCF7, TCF21, CRIPTO,
TEAD4, TGFB3, THPO, THRB, TIMP4, TM7SF2, TP53BP2, TPM1, TRIO, TRPC6, TSPY1, TYK2, SLC35A2, UTRN, VIPR1, WAS, XDH, XPA, ZIC1, ZNF35, MZF1, FZD5, ARHGEF5, USP5, PLA2G6,
PIK3R3, API5, MADD, USO1, ADAM23, GGH, KSR1, CDK5R1, TM4SF5, ARTN, SART1, DYRK1B, ZBED1, DLG5, ADGRG1, TRIP13, NHERF2, SELENOF, EIF2AK3, ROCK2, ADAMTS1, TCL1B, SETDB1, TROAP, ACTR2,
G3BP1, ABCC4, CPQ, MCRS1, VAV3, NXF1, UBD, ANP32B, SLU7, POLQ, GIPC1, NMU, PRDX3, BTG3, ERP29, KIF2C, GLIPR1, WWP2, ESM1, PTPRT, KAT7, FAM107A, NISCH, PTENP1, GALNT6,
PADI2, PARK7, ATF5, VASH1, PLA2R1, KDM2A, MPRIP, PHLPP1, FBXW11, CRTC1, RYBP, TARDBP, PRAME, SMPX, SOSTDC1, AGO1, AATF, ZBTB32, SIGLEC7, MTBP, FOXP1, GLS2, HCAR1, BHLHE22, BRD7,
PRSS50, CPA4, CLEC1B, WT1-AS, UCHL5, LIMA1, HSD17B7, DTL, HDAC7, NLK, CMPK1, ERAP1, ANLN, TRIM44, TRPM4, BRF2, CHDH, IL17RB, NSUN5, PRR11, CISD1, CMAS, RAD18, KIF15, RTN4,
PAK5, GFOD3P, KIDINS220, MTA3, PREX1, KLHL1, FKBPL, FNDC3B, NOX5, RAB11FIP1, CPEB4, NECTIN4, VANGL1, IMMP2L, ZNRF3, MIEN1, ECRG4, DOT1L, HOPX, SPINK7, KDM2B, RIOX2, PTPN5, MASTL, CABLES1,
SCGB3A1, CGB5, CGB8, EGLN2, CDCA5, UCN3, AGAP2, PRAP1, GSTO2, SPPL3, LRRC15, DNAJB7, TAFA4, SLC5A8, RASSF6, IMMP1L, HOXA11-AS, NEIL2, PCSK9, FFAR4, SOX2-OT, USP17L2, LINC-PINT, RTL1, HAGLR,
MIRLET7C, MIRLET7D, MIRLET7E, MIR134, MIR27B, MIR29C, MIR32, MIR95, XRCC6P5, MIR328, MIR339, MIR372, MIR374A, CISD2, MIR382, DUXAP9, MIR433, MIR490, MIR202, MIR193B, MIR519D, SSX2B, KRT8P3, MIR758, MIR454,
MIR675, MIR940, C20orf181, SYCE1L, KLLN, LUCAT1, SNHG16, NNT-AS1, APOBEC3A_B, PANDAR, BLACAT1, LINC01638, ABCA4, ACO2, ACTA2, ACVRL1, ADARB1, ADRB3, GRK2, AP2A1, APLNR, AHSG, AIF1, ALDH3A1, AMFR,
APCS, AQP4, RND3, ARHGAP1, ARNT, ATP2A3, ADGRB1, CXCR5, BMP6, BMPR1A, BNIP3L, BTF3, BTG1, C5AR1, CA8, CALD1, CAMK4, CAV2, RUNX1T1, CCNF, CCNG2, CD1A, CD247, CD9, CD22,
CD33, CD79A, CDC25A, CDC27, CDH3, CDH6, CHD1, CHRM3, CHRNA3, CKS2, CLCN3, CMM, CNR1, COL4A2, CP, CPT2, CRHR1, CRKL, CSNK2A2, CST1, CTNNA1, CTNND2, CTSZ, CYP2A13, CYP2J2,
DCK, DDC, AKR1C1, AKR1C2, DHX9, DES, CYB5R3, DLX2, DNA2, DNAH8, DOK1, TSC22D3, E2F2, EFNA1, EFNB2, ELF5, ELK1, MARK2, ENPEP, EPHB3, EPHB6, NR2F6, ERCC3, EXT1, EYA2,
EZH1, ACSL4, FBLN1, FBN2, FBP1, FCGR1A, FCGR2A, FGF3, FGF8, FGF10, FOXF2, FLII, FLT3LG, FUT8, FYN, GAD1, GAD2, GAS1, KAT2A, GDF1, GDF2, MSTN, GJB1, GJB2, GLDC,
GML, GNRHR, MKNK2, GPX2, GRM1, GUSB, GZMA, H1-0, H3-3A, H3-3B, HLA-E, HNRNPA2B1, HOXA1, HOXA13, HPN, HPR, IARS1, IRF8, IFN1@, IFNA2, IL3RA, IL6R, INHBA, INS, IRAK1,
IRF2, IRF6, IRF7, ITGA3, ITGA9, ITPR1, ITPR3, JARID2, ANOS1, KIR3DL2, KLRD1, KRT5, KRT7, KRT14, KRT17, LAMP1, LBR, LGALS8, FADS1, LMO1, LOXL1, LRP5, CYP4F3, LTBR, BCAM,
TM4SF1, MAT1A, MCC, MCM5, MEF2C, MEF2D, MEIS2, MAP3K1, MAP3K5, MGP, MAP3K11, AFDN, MMP19, MPL, MT1B, MTX1, MUC6, TRIM37, MVD, GADD45B, MYH2, MYOD1, NAB2, NAP1L1, NDN,
NEFL, NELL2, NEO1, NFATC2, NFKB2, CNOT3, PNP, NPR1, OPA1, P2RY2, PAPPA, PARN, PCDH8, PCNT, CDK16, PDK4, PENK, PF4V1, PGC, PGK1, PIGR, PLAGL1, PLAUR, PLCG1, PLEK,
PMS1, POLH, POLR2E, PRKCE, PRKCI, MAPK6, MAP2K2, PSMB8, PTGER4, PTMA, PTPRA, PTPRK, PTPRZ1, RAC2, RAC3, RAG1, RBM4, UPF1, REV3L, RPL22, RPL36A, RPS19, RRAD, RXRA, S100A2,
SAT1, ATXN1, CCL3, SDC2, SGCB, SIPA1, SLC12A3, SLC22A2, SOX10, SOX11, SPAM1, STAT4, TCF12, TMBIM6, TFAP2B, TFCP2, TGFB2, THAS, THBS4, THOP1, KLF10, TLE1, SEC62, TLR5, TSPAN7,
TSPAN8, TNFAIP2, TPR, TRO, TRPS1, TNFSF4, SUMO1, SCGB1A1, UCK2, USP4, WNT10B, WNT2B, ZAP70, NR4A3, TCL1A, ANP32A, RBM10, KDM5C, SMC1A, TRRAP, AXIN1, TAGLN2, FOXN1, GEMIN2, RGS5,
RUVBL1, HSD17B6, RNASET2, VAMP8, CCN5, IER3, FUBP1, CCNA1, BTRC, TRPA1, MAP3K14, PKD2L1, CCNE2, PDCD5, SCAF11, BUB3, MTA2, LHX2, LIPG, RECQL5, NCR1, RASAL2, NAPSA, RAB3D, CYTIP,
PPM1F, MDC1, GINS1, IQSEC1, KIF14, USP15, RBX1, HDAC5, SMC4, EDIL3, OPTN, BCAP31, DLEU1, SLC9A6, CRTAP, ENOX2, MYBBP1A, DDX17, PRDX4, HTATIP2, OLFM4, SORBS1, TXNRD2, RAD51AP1, DLL3,
PTGES3, CHL1, ADAM28, LYVE1, FASTK, CBX1, RAB40B, TMED10, LILRB4, PIM2, NUS1P3, PRDM5, HHLA2, FZD10, AKAP13, FILIP1L, ECD, OIP5, NLRP1, MLXIP, MORC2, LPIN1, SYNE1, ZNF629, MAU2,
SIRT5, TRAM1, MMD, RBFOX2, TSPAN12, CORO1C, DAPK2, PLA2G15, SGK3, CIZ1, ARIH1, PART1, CLIC4, SETBP1, PTPN22, DGCR5, FBXO4, EHF, NUPR1, PELP1, SND1, TOX3, UBE2S, DLL1, MYLIP,
RACGAP1, CARD10, ICOS, SPANXA1, EHD2, CTAG2, KLK14, SYCP3, NDUFA13, APH1A, IRAK4, PLAC8, ZMYND10, PRRX2, VTA1, MED15, MPC1, ZNF44, RSF1, BCL11A, SPA17, MBD3, ERRFI1, WNT4, DGCR8,
UGT1A10, UGT1A9, LY6K, ASPN, CASZ1, MKS1, SLC52A1, SLFN12, LARP6, STYK1, MCM10, GPRC5D, KLK15, OTUB1, FERMT1, CCDC88A, AGK, ST6GALNAC1, UNC45A, CFC1, GKN1, PRMT8, MMP26, BCCIP, C1GALT1,
PMEPA1, FAM20C, TWSG1, SMURF1, VANGL2, SCYL1, INTS2, XPO5, HACE1, TP53INP2, SAV1, FKBP10, CARD9, RTN4R, BRD9, ASPSCR1, WDR77, MAPKAP1, MMP28, BHLHE41, HMGN5, NEIL1, TBL1XR1, SUV39H2, HAND2-AS1,
EHMT1, ESRP2, ULBP2, ZNF436, JAM3, MAP1LC3A, SPZ1, ACCS, PPP1R9B, CCDC54, TNS4, FOXP2, HTRA3, TP53INP1, SAT2, MIR155HG, ZNF501, NUS1, OSCP1, CD109, MUC17, OR2AG1, IL34, KIF18B, ZNF569,
ASPRV1, AMOT, HFM1, TMPRSS6, IDO2, TET3, FLCN, FOXK1, RICTOR, ZNF763, HOXA-AS2, SNHG15, SCAI, TRIM59, POTED, NANOS2, CENPW, SMIM10L2A, GTF2H5, MIRLET7I, MIR181C, MIR196A2, MIR199A1, MIR219A1, MIR7-2,
EIF2AK4, MIR378A, MIR485, MIR146B, MIR498, MIR501, MIR504, SMIM10L2B, RASSF10, LINC00273, MIR539, MIR574, MIR589, MIR592, MUC5B, TSPY3, LINC00460, DNLZ, HULC, SPANXA2, NBAT1, MIR802, MIR543, LOC100288966, TSPY10,
MIR1207, FALEC, LINC-ROR, PGR-AS1, PRNCR1, LOC102723407, LOC102724971, TP53COR1, TPTEP2-CSNK1E, IRAIN, CERNA3, LINC02605, SERPINA3, ABL2, ACACB, ACO1, ADCYAP1R1, ADH4, PARP4, ALOX15B, ERGIC1, AMPD1, AMY1A, AMY1B, AMY1C,
APOBEC1, APOC3, RHOB, ASCL2, SERPINC1, ZFHX3, ATF1, ATOX1, ATP6V0C, ATP7B, BAGE, BCKDHB, BIK, BMX, KLF9, SERPING1, C4BPA, SLC25A20, CALU, CAPN2, CAPNS1, CASP2, CBFA2T3, CBL, SERPINH1,
CBS, CCNG1, FLVCR2, CD6, CD58, CD81, ADGRE5, CDH4, CENPF, CETN1, CTSC, CHGB, CHM, CIRBP, CLC, CLCA1, CLIC1, CLK1, CLN3, CCR1, CCR3, CMKLR1, COL4A1, COL5A2, COL11A1,
COMP, SLC31A1, CPM, CSF3R, CSK, CST6, CTAA1, CTBP1, CTSE, CYBB, CYP3A7, CYP27A1, DAB1, DIO3, DPEP1, DPYSL2, SLC26A3, DTYMK, DUSP4, DVL1, E2F6, EDA, EEF1A2, EFNA2, ELN,
EMP1, EMP2, EMP3, SLC29A1, EPHA7, EVX1, EYA1, F8, FAAH, FBLN2, FER, FES, FGR, FKBP2, FOXG1, FLG, FMOD, FMR1, FOSL2, FRA6E, FRZB, FTH1, FUCA1, GATA1, GCK,
B4GALT1, GCLM, GLP1R, GLUD1, GLUD2, GOT2, UTS2R, GPR17, GPR35, ARHGAP35, GTF2H2, GTF2H3, HABP2, HBB, HCLS1, HCRT, HTT, CFH, UBE2K, HLA-DPB1, HLA-DQB1, HLA-F, HNRNPD, HNRNPL, HOXD@,
HOXD3, HOXD9, HPD, AGFG2, HSD11B1, HSPA8, HSP90AA2P, HSP90AB1, DNAJB1, IFIT1, IFIT3, IGFBP6, IGHG3, IL1R1, IL2RG, IL3, IL7R, FOXK2, IMPA1, INHA, INPP4A, INSM1, INSRR, IREB2, IRF5,
ITGA7, ITGAE, ITGAL, ITK, KCNMA1, KIR2DS1, KIF11, KIFC1, KRT16, LAMC1, LCP1, LIMK1, LIMK2, LIPE, LNPEP, VWA5A, LTBP3, SH2D1A, CAPRIN1, SMAD5, MAPT, MAS1, MAZ, SMCP, ADAM11,
MDH1, MDH2, MEF2A, MELTF, SCGB2A1, MID1, CXCL9, MPST, MYO1B, MUC3A, MYH9, MYO6, PPP1R12A, DRG1, NFE2, NHLH1, NQO2, NODAL, NOTCH4, CCN3, NPR2, NTHL1, OPCML, OPRD1, OVOL1,
OXA1L, P2RX4, P4HA1, PAK2, SERPINA5, PDCD2, PDGFA, ENPP2, ENPP3, PFKP, PFN2, SERPINB6, PKD1, PKD2, PLAGL2, PLCL1, FXYD3, PLXNA2, PLXNB1, POLG, POLR2A, POU3F3, POU5F1B, MED1, PPP1CA,
PPP2CA, PPP2R1B, PPP3R1, PPT1, SRGN, PRPS1, PRSS8, PSMA1, PSMD4, PTGER2, PTMAP4, QSOX1, PTPN12, PTPRD, PYCR1, RAB27A, RAB27B, RAD9A, RAD23B, RAD51B, RAG2, RAN, RAP1B, RAP1GAP, RAP2B,
RFC1, ABCE1, SNORA73A, ROM1, RPN2, RPS3, RREB1, RTKN, SORT1, SAA2, SAFB, SAI1, MAPK12, SARS1, SCN10A, SCT, CCL7, CCL22, SDC4, SDHA, SELL, SEMA3F, SELENOP, SFTPD, SGCG,
FBXW4, SHOX2, SI, SKI, SKIL, SLC2A4, SLC18A2, SLC25A1, SMARCC1, SNRPN, SPTAN1, SREBF2, SSAV1, SSTR3, SUV39H1, SYP, TAP2, TARBP2, CNTN2, TBL1X, TEP1, TFAP2C, TGFB1I1, TGIF1, TGM3,
TIE1, TLN1, TM4SF4, TPD52L2, TPI1, CRISP2, TRAF1, TRPC1, TRPC4, TTR, U2AF1, UBB, UGT2B7, UGT2B17, USF1, VCL, VEGFB, VRK1, WNT3, WNT6, WNT7A, WNT9A, XBP1P1, ZIC3, ZNF143,
TRIM25, ZYX, ST8SIA4, KAT6A, PDHX, PTP4A2, AD5, FXR1, YEATS4, IFT88, GPR68, ST8SIA2, SLC14A2, NRIP1, USP11, BRAP, FZD6, CUL3, IRS4, CDC42BPA, MMP23B, IKBKG, IFITM1, PIR, NOP14,
PSMG1, HYAL2, URI1, ADAM15, CD164, RIPK2, FGF18, ASAP2, MGAM, RNF8, SEMA5A, ANGPTL1, DNAJA3, USP6, USP2, USP10, USP8, NMI, SMC3, HGS, MAP3K13, SLC33A1, HACD1, NOG, GCNT3,
S1PR2, TRIP10, TCEAL1, FADS2, QKI, MAP4K4, HAND2, MACROH2A1, CCL4L2, RBM39, KIF20B, WTAP, NFE2L3, RIN1, NCOR1, NCOR2, MICAL2, KDM4A, VGLL4, ESPL1, EIF4A3, RNF144A, BMS1, RB1CC1, MAGI2,
TNFSF15, THOC1, CASP8AP2, BCL2L10, FRAT1, PARP3, UBA2, CERT1, TOB1, PDZK1IP1, TSHZ1, GDF11, SPRY2, KATNB1, IRF9, PIAS3, WFDC2, SPAG11B, HAX1, SEC23B, SIVA1, GNLY, TRIM16, NPRL2, CELF1,
EBP, NFAT5, TCFL5, NEK6, CCR9, HSPH1, CCL27, C1QL1, MRPS30, PAPOLA, EHMT2, DBF4, MLLT11, COPS6, METAP2, RAB31, OGFR, CNMD, SOX30, WDHD1, DUSP10, CHP1, USP18, PHLDA1, PUF60,
CPEB3, ATF6, PTGR1, TNIK, STAB1, SIK2, USP24, NCSTN, ADNP, COTL1, SIRT4, SUZ12, SCRIB, KAT6B, CABIN1, ZMYND8, TMEFF2, BRD1, KIF4A, RAD54B, ARMC8, LETMD1, APPL1, TES, CABYR,
FBXO8, HBP1, NOX1, NSG1, LAMP3, DKK2, IL17B, TNFRSF21, PCDH17, SRPX2, HTRA2, UBE2T, TMOD4, DNMT3L, SERTAD1, NOP53, EFEMP2, SH3KBP1, SOX8, ADGRE2, POLR1H, SMARCAL1, SOST, DERL2, DESI2,
IGF2-AS, BFAR, TLR8, FZR1, PLA1A, YTHDF2, ISYNA1, NCKIPSD, ACKR4, AZIN1, METTL13, PPIL1, PTRH2, ARID4B, ADA2, LRP1B, SHC3, BCO1, DCUN1D1, UGT1A8, UGT1A6, UGT1A4, PDP1, OTUD4, RAB39A,
DYM, SAMD9, ERCC6L, PGPEP1, DPP8, ST7L, NSUN2, SOHLH2, SARS2, TESC, PARPBP, MOCOS, ATG16L1, CDCA8, MTPAP, ATAD3A, FANCI, PACC1, PSPC1, PI4K2A, LGR4, BATF3, ENOSF1, URGCP, KDM4D,
BTBD7, ENAH, ADCY10, CAND1, GSDMB, ZNF395, ZC4H2, RCC2, RNF20, METTL3, CCL28, DPYSL5, ADAMTS9, CIAPIN1, PDSS2, PLXDC1, CBX8, NDRG3, BIRC6, WDR48, CHD8, OVOL2, OPRPN, SCAF1, IL22RA1,
PBOV1, AFAP1, RINT1, HEATR6, TP53AIP1, CDH23, MLST8, ARHGEF28, RHBDF1, FBRS, HHIP, CSMD1, CPEB1, TNS3, DEPTOR, NDRG4, RAPH1, GATM, CHAC1, DERL1, DHRS11, ADIPOR2, CERS4, E2F8, ZNF750,
CARF, KDM8, BAALC, LPCAT1, RMI1, WNT10A, TSGA10, ASXL3, ZFP91, ZBP1, SLC38A1, TXNDC5, CDT1, SPRY4, SHARPIN, CDCA3, ITCH, TMPRSS13, HORMAD1, PPP1R1B, LOXL4, MINDY4, MAF1, ING5, PHF6,
BRMS1L, AKT1S1, CARD11, SYVN1, NT5C1A, AFAP1L2, CBX2, PHF5A, MIR503HG, SNHG12, TSPYL5, LMLN, SLC25A21, PYGO2, CREB3L1, DPP9, GGTLC1, NAPRT, ORAI3, OPN4, NACC1, SLC46A1, TMEM54, HELQ, PTPMT1,
UHRF2, ARL11, WDFY2, LRRC3B, DCD, TWIST2, ALKBH2, CHDM, CPT1C, IQGAP3, IL31RA, CCDC26, VPS37A, FOXR2, S100A16, GATA5, HT, GSC, COMMD1, KLB, CREBRF, FEZF1-AS1, CDCA2, DNAAF4, RNF168,
DACT2, ASXL1, RHOV, PGAM5, MLKL, NLRC3, PIKFYVE, PRSS55, SKA1, JAZF1, FNDC5, CERS6, NCR3, ASPM, IL4I1, IFNL1, H19, CAVIN1, DLX6-AS1, TMED10P1, SCARA5, ZAR1, RAB37, CPP, HSD17B13,
TBPL2, TIPE3, CCL4L1, LRRC26, BCAR4, GASAL1, KPNA7, MIR124-2, MIR127, MIR154, MIR16-1, MIR187, MIR198, MIR199A2, MIR199B, MIR30E, MIR7-1, MIR7-3, MIR98, PIM3, MIAT, MIR302B, MIR330, MIR331, MIR370,
SUMO1P3, MIR379, MIR422A, MIR31HG, MIR362, MIR493, MIR432, MIR505, MIR506, MIR508, MIR509-1, HYCC1, MIR484, FLVCR1-DT, H3P16, NORAD, SPAG11A, GGTLC5P, HNRNPA1P10, MIR411, MIR421, MIR551B, MIR564, MIR613, MIR616,
MIR618, MIR625, MIR628, MIR634, MIR638, MIR92B, CASC8, GGTLC3, GGT2P, GGTLC4P, RGPD2, MIR766, HPP1, SNHG8, MIR300, MIR888, MIR301B, MIR216B, MIR942, MIR944, MIR760, ZNF667-AS1, DUX4, MIR1258, MIR1270,
MIR1297, MIR2909, MIR466, MAGI2-AS3, CBR3-AS1, DSCAM-AS1, LINC00665, RAB4B-EGLN2, MIR4443, BANCR, LNCNEF, LOC102724197, LINC02210-CRHR1, RN7SL263P, SIRT1-AS, LOC108004545, H3P13, H3P17, H3P42, AADAC, ABCA2, AOC1, ACHE, ACP5, ACTG2,
ACTL6A, ACYP2, ADARB2, ADCY1, ADCY2, ADCYAP1, ADH1A, ADH6, ADH7, AP2B1, TLE5, AFM, AGTR2, AHCY, ALDOA, AMBP, AMD1, AMELX, AMHR2, AMPH, ANXA3, ANXA4, APLP2, APOA4, APOD,
AQP9, RHOC, RHOG, ARRB1, ARRB2, ARSB, ASPA, ASPH, ATIC, ATP1A1, ATP12A, ATP2A2, ATP4A, ALDH7A1, KIF1A, BAK1, NKX3-2, BCAT1, BCL2L2, BLMH, BMP1, BMPR1B, BMPR2, BPHL, BTC,
PTTG1IP, CA11, CACNA2D1, CALML3, CAPG, CAPN6, CCNH, CCT6A, CD1B, CD1C, CD3D, CD5L, CD8B, SCARB1, LRBA, CDH5, CDK3, CEBPE, CELP, CEACAM4, RCC1, CHIT1, LYST, CKB, ERCC8,
CCR8, ACKR2, PLK3, CNN1, CNTN1, COL4A5, COL4A6, COL6A3, CPB2, CRIP1, CRY1, CRYGC, CSNK1D, CSNK1G2, CSNK2A1, CSTF2, CTRL, CYP4B1, CYP51A1, DBN1, DBP, DBT, DDX1, DFFA, DGCR,
DGUOK, DHPS, DIAPH1, DIO1, DLG1, DLX1, DLX3, DLX5, DMP1, DNM1, DYNC1H1, DOCK2, DOCK3, DPYS, DSC1, DSC3, DSG1, DUSP3, DUSP7, DUSP9, DUT, DVL3, E2F5, S1PR3, EGR3,
EIF2S1, ELK4, STOM, EPHA5, EPHA8, EPHX2, EYA4, ETV2, FABP1, FAH, FANCB, FANCG, FCAR, FCGR1BP, FCN2, FDFT1, FGF5, FGF9, FGL1, FHL1, FKBP1A, FKBP1AP1, FKBP1AP2, FKBP1AP3, FKBP1AP4,
FOXD1, FLNC, FPR1, FRA7G, FRK, FRAXB, FUT2, FZD2, GAB1, GABRA3, GALC, GALNS, GALNT2, GBP1, GCHFR, GCNT1, GFI1, GFPT1, GFRA1, GHRHR, GJA4, GLI3, GMDS, GNAI2, GOLGA2,
GPD2, GPLD1, FFAR2, GSR, BRF1, GZMM, HBE1, HBZ, SERPIND1, HDC, HGD, HGFAC, MNX1, HLA-DQA1, HLX, HMBS, HMGCS2, FOXA3, HNMT, HNRNPH1, HNRNPH2, HOXC8, HOXC10, HOXD10, PRMT2,
HSD11B2, DNAJA1, FOXN2, HYAL1, ICAM2, ID3, IGL, IL11RA, IL12RB2, ILF3, INPP1, ISL1, ITGA4, ITGB6, ITPKA, JAG2, KARS1, KCNA5, KCNJ3, KCNJ11, KHK, KIF5B, KLK2, KPNB1, LAIR1

Disease: Primary malignant neoplasm
UMLS: C1306459
